carnosine metabolic process
Caenorhabditis elegans, Gene Ontology annotations

The chemical reactions and pathways involving the dipeptide beta-alanyl-L-histidine (carnosine).

Identifier: GO:0035498
Synonyms: carnosine metabolism
Parent terms: is a amino acid metabolic process; is a carboxylic acid metabolic process
Aspect: biological process
Evidence codes: IBA biological aspect of ancestor

Genes annotated directly (1):
- Y48E1C.2 (carnosine N-methyltransferase): involved in, IBA
